Gene list: regulation of antimicrobial peptide production (GO:0002784)
Species: Drosophila melanogaster
Database: FlyEnrichr library GO Biological Process GeneRIF
Set type: genes linked to the term through PubMed papers that mention both

Genes (19):
Atg16 br CecA1 Crz daw Dif dj-1beta dpp foxo Gprk2 mir-8 PGRP-LA PGRP-LC pirk Raf Rel SP Tis11 Tl
